mitochondrial matrix (GO:0005759)
Caenorhabditis elegans, WormEnrichr library GO Cellular Component GeneRIF Predicted zscore

Set type: genes predicted for the term from their co-expression with genes already linked to it

Genes (200):
mrpl-41, C46A5.6, pcs-1, mrps-2, aprt-1, coq-2, pgs-1, Y44F5A.1, msh-2, F13G3.6, mdt-22, fdps-1, eef-1B.1, fbxc-43, exos-9, tbce-1, mtm-1, fbxa-191, fbxa-101, rpac-40, tut-2, npp-22, F26A1.1, micu-1, wht-7,
dhs-30, cyk-3, ddb-1, algn-2, F44B9.8, fbxa-107, rad-8, acl-11, gtf-2E1, F10B5.2, tbg-1, mrpl-28, use-1, usp-46, fbxa-117, bath-11, R144.11, scpl-4, Y57A10A.4, nuaf-3, R151.10, prx-19, lelo-1, vps-8, F10E7.6,
F43E2.1, F55A11.4, nobh-1, C30H6.8, pink-1, R02D5.8, popl-5, cdk-11.1, btb-20, C25H3.7, mus-81, tag-307, F07F6.7, lipt-1, Y39A1A.20, eri-1, clk-1, Y5F2A.4, metl-18, H20J04.9, B0024.11, pbs-7, spo-11, ari-2, nduf-2.2,
C44E4.5, F40F8.1, stl-1, dars-2, fbxa-204, F14D2.15, smg-3, mrpl-23, C48B4.11, fbxa-95, mrpl-50, sod-2, tpk-1, F55A3.2, pigq-1, ZK1127.5, F02E9.7, drh-3, hpo-19, tag-151, C11D2.7, C05D11.1, F45F2.9, C14C10.2, set-32,
C33F10.4, K10C3.5, F46B6.12, K07A1.1, elpc-3, fbxa-94, lias-1, R11D1.1, B0336.7, R144.12, Y4C6A.3, mlcd-1, cep-1, fbxa-118, rpc-1, D1014.4, mtcu-1, bath-29, hpo-12, hars-1, F55A3.7, C05C8.1, vps-16, npp-23, fzo-1,
ndx-7, bath-7, F25H2.12, nuo-3, ZK666.1, F29G9.7, rars-1, T14B4.1, irld-57, coa-6, Y54F10AR.2, puf-12, wdr-83, rsa-1, F56D1.1, F46B6.4, ngp-1, tgt-1, idi-1, Y53C12A.10, D1054.1, hrpk-2, F08F8.7, nkat-3, vps-39,
pfkb-1.1, T23D8.3, R05D3.12, F45G2.9, lid-1, bath-15, F28B3.6, fbxa-203, ahsa-1, got-2.1, C30H6.9, Y71H2B.11, erh-1, C35D10.7, hsp-75, sir-2.4, dhs-1, eco-1, aipl-1, C16A3.5, fbxa-193, sre-1, F46F11.8, pas-2, gro-1,
riok-3, T25G3.3, F25H2.7, slfl-3, znf-622, gop-3, T09B4.2, chdh-1, mrps-14, Y97E10AR.3, parg-1, nuo-4, fbxa-205, xpo-3, glod-4, algn-11, ztf-9, R119.3, fbxa-114, Y55F3BL.4, prp-18, F58H1.8, bath-21, bath-14, F59C6.12
